# PMC6291168-pgen.1007826.s016.xlsx-Sheet1-MEF2C MEF2C

Organism: Homo sapiens
Source: Enrichr library Rummagene transcription factors
Set type: gene sets mined from supplementary tables of open-access papers
Resource: https://rummagene.com/

Genes (32):
- PAM (peptidylglycine alpha-amidating monooxygenase)
- NR1D2 (nuclear receptor subfamily 1 group D member 2)
- NFIB (nuclear factor I B)
- MIS18BP1 (MIS18 binding protein 1)
- POLR2M (RNA polymerase II subunit M)
- MPZL2 (myelin protein zero like 2)
- MYZAP (myocardial zonula adherens protein)
- PCMTD2 (protein-L-isoaspartate (D-aspartate) O-methyltransferase domain containing 2)
- PCMTD1 (protein-L-isoaspartate (D-aspartate) O-methyltransferase domain containing 1)
- MYCT1 (MYC target 1)
- OCLN (occludin)
- MGAT4A (alpha-1,3-mannosyl-glycoprotein 4-beta-N-acetylglucosaminyltransferase A)
- PALD1 (phosphatase domain containing paladin 1)
- PARP12 (poly(ADP-ribose) polymerase family member 12)
- METTL14 (methyltransferase 14, N6-adenosine-methyltransferase non-catalytic subunit)
- MYO10 (myosin X)
- MS4A6A (membrane spanning 4-domains A6A)
- MYO6 (myosin VI)
- MYO5C (myosin VC)
- PCBD1 (pterin-4 alpha-carbinolamine dehydratase 1)
- MLIP (muscular LMNA interacting protein)
- GCOM1 (GCOM1, MYZAP-POLR2M combined locus)
- MS4A6E (membrane spanning 4-domains A6E)
- NEK3 (NIMA related kinase 3)
- NDFIP2 (Nedd4 family interacting protein 2)
- NAV1 (neuron navigator 1)
- NOTCH4 (notch receptor 4)
- NEDD9 (neural precursor cell expressed, developmentally down-regulated 9)
- NRG3 (neuregulin 3)
- NFATC2 (nuclear factor of activated T cells 2)
- MMRN2 (multimerin 2)
- NADK2 (NAD kinase 2, mitochondrial)

Study: PMC6291168
